EIF1AX
Homo sapiens, Harmonizome dataset Pathway Commons Protein-Protein Interactions

eukaryotic translation initiation factor 1A, X-linked. This gene encodes an essential eukaryotic translation initiation factor. The protein is required for the binding of the 43S complex (a 40S subunit, eIF2/GTP/Met-tRNAi and eIF3) to the 5' end of capped RNA. [provided by RefSeq, Jul 2008] (NCBI Entrez Gene Database, 1964)

Link: http://www.ncbi.nlm.nih.gov/gene/1964
Set type: interacting protein
Association: protein-protein associations from low-throughput or high-throughput protein-protein interaction data
Measurement: association by data aggregation

Genes (102):
- ADSL (adenylosuccinate lyase)
- APP (amyloid beta precursor protein)
- DCC (DCC netrin 1 receptor)
- EIF1B (eukaryotic translation initiation factor 1B)
- EIF2S1 (eukaryotic translation initiation factor 2 subunit alpha)
- EIF3A (eukaryotic translation initiation factor 3 subunit A)
- EIF3C (eukaryotic translation initiation factor 3 subunit C)
- EIF5 (eukaryotic translation initiation factor 5)
- EIF5B (eukaryotic translation initiation factor 5B)
- EIF6 (eukaryotic translation initiation factor 6)
- ELAVL1 (ELAV like RNA binding protein 1)
- FAU (FAU ubiquitin like and ribosomal protein S30 fusion)
- FLII (FLII actin remodeling protein)
- HNF4A (hepatocyte nuclear factor 4 alpha)
- IKBKG (inhibitor of nuclear factor kappa B kinase regulatory subunit gamma)
- IPO13 (importin 13)
- NRF1 (nuclear respiratory factor 1)
- PINX1 (PIN2 (TERF1) interacting telomerase inhibitor 1)
- RAN (RAN, member RAS oncogene family)
- RPL10 (ribosomal protein L10)
- RPL10A (ribosomal protein L10a)
- RPL11 (ribosomal protein L11)
- RPL12 (ribosomal protein L12)
- RPL13 (ribosomal protein L13)
- RPL13A (ribosomal protein L13a)
- RPL14 (ribosomal protein L14)
- RPL15 (ribosomal protein L15)
- RPL17 (ribosomal protein L17)
- RPL18 (ribosomal protein L18)
- RPL18A (ribosomal protein L18a)
- RPL19 (ribosomal protein L19)
- RPL21 (ribosomal protein L21)
- RPL22 (ribosomal protein L22)
- RPL23 (ribosomal protein L23)
- RPL23A (ribosomal protein L23a)
- RPL24 (ribosomal protein L24)
- RPL26 (ribosomal protein L26)
- RPL26L1 (ribosomal protein L26 like 1)
- RPL27 (ribosomal protein L27)
- RPL27A (ribosomal protein L27a)
- RPL28 (ribosomal protein L28)
- RPL29 (ribosomal protein L29)
- RPL3 (ribosomal protein L3)
- RPL30 (ribosomal protein L30)
- RPL31 (ribosomal protein L31)
- RPL32 (ribosomal protein L32)
- RPL34 (ribosomal protein L34)
- RPL35 (ribosomal protein L35)
- RPL35A (ribosomal protein L35a)
- RPL36 (ribosomal protein L36)
- RPL36A (ribosomal protein L36a)
- RPL37 (ribosomal protein L37)
- RPL37A (ribosomal protein L37a)
- RPL38 (ribosomal protein L38)
- RPL39 (ribosomal protein L39)
- RPL3L (ribosomal protein L3 like)
- RPL4 (ribosomal protein L4)
- RPL41 (ribosomal protein L41)
- RPL5 (ribosomal protein L5)
- RPL6 (ribosomal protein L6)
- RPL7 (ribosomal protein L7)
- RPL7A (ribosomal protein L7a)
- RPL8 (ribosomal protein L8)
- RPLP0 (ribosomal protein lateral stalk subunit P0)
- RPLP1 (ribosomal protein lateral stalk subunit P1)
- RPLP2 (ribosomal protein lateral stalk subunit P2)
- RPS10 (ribosomal protein S10)
- RPS11 (ribosomal protein S11)
- RPS12 (ribosomal protein S12)
- RPS13 (ribosomal protein S13)
- RPS14 (ribosomal protein S14)
- RPS15 (ribosomal protein S15)
- RPS15A (ribosomal protein S15a)
- RPS16 (ribosomal protein S16)
- RPS17 (ribosomal protein S17)
- RPS18 (ribosomal protein S18)
- RPS19 (ribosomal protein S19)
- RPS2 (ribosomal protein S2)
- RPS20 (ribosomal protein S20)
- RPS21 (ribosomal protein S21)
- RPS23 (ribosomal protein S23)
- RPS24 (ribosomal protein S24)
- RPS25 (ribosomal protein S25)
- RPS26 (ribosomal protein S26)
- RPS27 (ribosomal protein S27)
- RPS27A (ribosomal protein S27a)
- RPS28 (ribosomal protein S28)
- RPS29 (ribosomal protein S29)
- RPS3 (ribosomal protein S3)
- RPS3A (ribosomal protein S3A)
- RPS4X (ribosomal protein S4 X-linked)
- RPS4Y1 (ribosomal protein S4 Y-linked 1)
- RPS5 (ribosomal protein S5)
- RPS6 (ribosomal protein S6)
- RPS7 (ribosomal protein S7)
- RPS8 (ribosomal protein S8)
- RPS9 (ribosomal protein S9)
- RPSA (ribosomal protein SA)
- TRAF6 (TNF receptor associated factor 6)
- UBA52 (ubiquitin A-52 residue ribosomal protein fusion product 1)
- UBC (ubiquitin C)
- VHL (von Hippel-Lindau tumor suppressor)
